Organism: Homo sapiens
Source: miEAA, NPInter mature

microRNAs (4):
hsa-miR-141-3p hsa-miR-200a-5p hsa-miR-454-3p hsa-miR-582-3p

microRNA set: MOSPD1
